Organism: Xenopus laevis
Source: Alliance of Genome Resources disease annotations
Evidence codes: IEA electronic annotation

Associated genes (1):
- irf7.L (interferon regulatory factor 7 L homeolog): implicated via orthology, IEA based on IRF7 (Hsa)

Disease: immunodeficiency 39
A primary immunodeficiency disease characterized by impaired interferon I and III production in response to influenza virus infection that has material basis in homozygous or compond heterozygous mutation in the IRF7 gene on chromosome 11p15.5.
Identifier: DOID:0111969
Synonyms: IMD39; IRF7-RELATED CONDITION
Parent terms: is a autosomal dominant disease; is a primary immunodeficiency disease
